NOTO (Homo sapiens): relations recorded in curated interaction databases

NOTO interacts with ANKRD11 (IntAct/BioGRID) [PMID 32296183]; APOBEC1 (IntAct/BioGRID) [PMID 32296183]; BAG3 (IntAct/BioGRID) [PMID 32296183]; BANP (IntAct/BioGRID) [PMID 32296183]; BTF3 (IntAct/BioGRID) [PMID 32296183]; CCDC120 (IntAct/BioGRID) [PMID 32296183]; CEP19 (IntAct/BioGRID) [PMID 32296183]; CHAF1A (IntAct/BioGRID) [PMID 32296183]; EIPR1 (IntAct/BioGRID) [PMID 32296183]; ETV3L (IntAct/BioGRID) [PMID 32296183]; FAM9B (IntAct/BioGRID) [PMID 32296183]; FOXD2 (IntAct/BioGRID) [PMID 32296183]; FOXH1 (IntAct/BioGRID) [PMID 32296183]; GLYCTK (IntAct/BioGRID) [PMID 32296183]; HNRNPK (IntAct/BioGRID) [PMID 32296183]; IP6K3 (IntAct/BioGRID) [PMID 32296183]; KRT34 (IntAct/BioGRID) [PMID 32296183]; KRTAP19-7 (IntAct/BioGRID) [PMID 32296183]; KRTAP5-6 (IntAct/BioGRID) [PMID 32296183]; KRTAP6-1 (IntAct/BioGRID) [PMID 32296183]; KRTAP6-3 (BioGRID) [PMID 32296183]; LDLRAP1 (IntAct/BioGRID) [PMID 32296183]; LRP10 (IntAct/BioGRID) [PMID 32296183]; MAGED1 (IntAct/BioGRID) [PMID 32296183]; MEIS2 (IntAct/BioGRID) [PMID 32296183].
NOTO interacts with NKX2-4 (IntAct/BioGRID) [PMID 32296183]; PIH1D2 (IntAct/BioGRID) [PMID 32296183]; POU4F2 (IntAct/BioGRID) [PMID 32296183]; SBK3 (IntAct/BioGRID) [PMID 32296183]; TTC23 (IntAct/BioGRID) [PMID 32296183]; UBTFL1 (IntAct/BioGRID) [PMID 32296183].